Neuron, Ventromedial hypothalamus (VMHvl)
Mus musculus, CellMarker 2.0

Cell Ontology: CL:0000540
Papers: Multimodal Analysis of Cell Types in a Hypothalamic Node Controlling Social Behavior. Cell 2019 (PMID 31626771)
Tissue: Ventromedial hypothalamus (VMHvl)
Condition: normal

Marker genes (1):
- Stmn2 (stathmin-like 2): experiment (PMID 31626771)
